Set: Lagging Strand Synthesis
Species: Homo sapiens
Database: Harmonizome dataset Reactome Pathways 2024
Link: https://reactome.org/PathwayBrowser/#/R-HSA-69186
Set type: pathway
Association: protein-pathway associations from curated pathways
Measurement: association by literature curation

Genes (20):
POLA2 RFC1 POLD1 PRIM2 LIG1 POLD4 PCNA POLA1 RPA2 RPA3 RFC4 PRIM1 FEN1 POLD3 RFC2 RFC5 RFC3 POLD2 RPA1 DNA2
